Organism: Rattus norvegicus
Source: Gene Ontology annotations
Aspect: molecular function
Evidence codes: IBA biological aspect of ancestor; ISO sequence orthology

Genes annotated directly (1):
- Tlr2 (toll-like receptor 2): enables, IBA; ISO

GO term: triacyl lipopeptide binding
Binding to a lipopeptide containing a nonprotein moiety consisting of three acyl groups.
Identifier: GO:0042497
Synonyms: triacylated lipopeptide binding
Parent terms: is a lipopeptide binding
